Organism: Mus musculus
Source: miEAA, GO Annotations indirect mature

microRNAs (7):
- mmu-miR-3473d
- mmu-miR-362-3p
- mmu-miR-704
- mmu-miR-9-5p
- mmu-miR-466i-3p
- mmu-miR-674-5p
- mmu-miR-329-3p

microRNA set: ribose phosphate diphosphokinase activity (GO:0004749)
